Gene list: PMC5427056 F1
Species: Homo sapiens
Database: Enrichr library PFOCR Pathways 2023
Study: PMC5427056
Set type: genes read from a pathway figure of a published paper
Resource: https://pfocr.wikipathways.org/

Genes (15):
- DEPTOR (DEP domain containing MTOR interacting protein)
- FOXO1 (forkhead box O1)
- HP (haptoglobin)
- IRS1 (insulin receptor substrate 1)
- MLST8 (MTOR associated protein MLST8)
- MTOR (mechanistic target of rapamycin kinase)
- NF1 (neurofibromin 1)
- PDK1 (pyruvate dehydrogenase kinase 1)
- PTEN (phosphatase and tensin homolog)
- RHEB (Ras homolog, mTORC1 binding)
- RICTOR (RPTOR independent companion of MTOR complex 2)
- SGK1 (serum/glucocorticoid regulated kinase 1)
- TSC1 (TSC complex subunit 1)
- TSC2 (TSC complex subunit 2)
- ULK1 (unc-51 like autophagy activating kinase 1)
